Organism: Homo sapiens
Source: miEAA, miRTarBase mature

microRNAs (2):
- hsa-miR-182-5p
- hsa-miR-331-3p

microRNA set: SLC25A14
